Regulon: AT2G28810 binding targets (part 2 of 3)
Species: Arabidopsis thaliana
Database: Plant Cistrome DAP-seq (O'Malley et al. 2016)
Family: C2C2dof
Product: Dof-type zinc finger DNA-binding family protein
GEO sample: GSM1925170
Assay: DAP-seq on PCR-amplified, unmethylated leaf genomic DNA
Peaks: 25591
Target rule: peak summit from 1,000 bp upstream to 200 bp downstream of the gene start

Genes with a peak near their start, continued:
ST2B, AT5G55860, AT2G19850, AT4G39380, AT2G03821, AT5G35525, GSTU11, ABCB1, PDCB4, AT1G62510, CRT1, ATMPK13, UGE1, MRLK, AT4G37295, AT5G46010, AT1G27210, ATLP-1, AT4G29590, AT4G15000, BGLU3, CAP1, BLH5, AT2G34400, AT3G46875,
CHX3, AT1G66420, TCP20, AT2G01410, MIR407, LRL1, AT1G72416, CP12-1, AT1G80930, MIR319a, ELP6, MSL10, CYCB3;1, AT4G10265, AT5G64650, AT4G36750, HB40, AT2G20550, AT4G14090, PFK4, AT2G16019, AT4G39985, AT4G24231, AT5G18490, PUM23,
GATA6, AT2G03933, AT1G14650, AT3G15940, AT4G33900, BOB1, ARL2, AT3G51290, ACD6, AT1G15860, AT1G36970, WNK7, AT5G06700, XTH29, AT1G66090, AT1G70780, AT4G37510, TT16, AT1G10750, RUL1, MIF2, AT5G07322, AT2G22760, AT4G31830, AT1G34050,
MIR159c, AT5G48740, ARAB-1, AAE12, AT1G18090, BSK8, UBP23, AT3G46901, MKK7, AT2G28720, AT3G09970, AT3G60510, AT4G13450, GSTU3, CLL2, AT5G39581, AT4G01130, AT1G80325, TIP1;3, ATL5, ATTPS6, SPP2, HON5, CDC20.2, GSL12,
VAM3, MIR163, VGDH2, PMI15, KICP-02, AT1G72140, LBD4, AT1G77840, RGS1, IRX9, RKF1, ARIA, AT5G17470, AT1G63240, AT3G20200, AT1G52342, LIP1, AT2G34080, AT4G04601, AT2G17845, DL1B, SKS1, CRK2, LCR3, AT5G48500,
PHT3;3, AT3G05900, AT3G48209, AT5G23850, AT5G38400, AT1G32928, RLP21, AT5G42370, RDUF2, AT3G61900, FRA8, AT5G03820, AT1G09250, AT1G77460, AT5G55950, AT1G01660, ATECP31, AT4G38215, AT2G31540, ILR1, AT2G15900, TPS4, AT5G03870, PTI1-4, AT2G43250,
AT3G01202, WRKY47, AT3G59210, DUF 10, AT1G55360, AT3G11830, AT5G53270, AT2G01990, PUB23, AT5G38240, AT3G30220, AGL103, NAC100, KING1, ABCG37, AT5G47790, VPS22, AT1G01250, SFC, AT1G48195, CYP722A1, AT3G46690, RDR6, AT5G58950, AT1G19540,
HMGB6, WRKY2, ACR11, AGD8, FLA10, AT5G03560, AT2G18070, MAPKKK7, AT1G65690, AT5G03750, AT5G51105, AT3G54510, AT4G12820, TRM9, AT5G48750, AT5G17670, KAC1, AT4G03565, EMB2744, ATXR6, AT4G02425, AT3G04600, AT1G04500, AT5G15260, AT2G38180,
AT5G47180, AT1G76800, TAFII59, AT3G57958, EP3, AT2G27520, SRT2, AT3G17500, PROPEP4, HAE, SDH8, CKX7, PLA2-DELTA, LGT8, AT1G58242, AT4G17370, ATM, AT3G45630, NPGR2, AT1G78820, BGLU40, ELF6, SPX3, TOC75-I, TAF4,
AT5G50120, CKX6, MIR396a, AT5G21910, SPI, AT4G08868, AT3G21600, AT1G70480, ELF8, GSTF3, B120, RGP2, LpxA, PP2-A14, AT5G03350, AT3G23770, AT1G73900, AT1G75890, DI21, AT2G22520, PUX1, AT5G67200, SLY1, AT5G13410, ERD3,
AT3G08943, ATN, TMT1, AT5G67290, AT5G18750, AT5G22680, AT3G53560, AT2G36916, GCD1, A/N-InvD, AT1G60820, ADF9, IMS2, SHB, OCT5, HAG2, AT3G14860, AT1G05060, FRS12, RIN4, CYP72A14, PAD4, GRI, AT3G22720, PFI,
NdhL, AT2G45340, GSTU22, AT4G16050, AT5G06790, AT4G26810, UPL5, AT3G30230, ATX1, BLH6, AT2G40710, AT4G06599, CYP71B30P, NHL12, AT5G56220, GLTP2, AT5G44960, AT4G19590, SHT, AT1G68238, AT1G63855, GPX2, PUCHI, AT3G09735, AT3G51340,
OTP86, RHA3B, AT2G31480, AT5G42940, AT5G01445, AT1G05450, PIP1B, NIP5;1, MYB107, AT3G29075, AT2G39630, AT2G17760, AT1G44608, MAP65-1, CUC3, AT1G76994, AT5G18475, C2, AIR3, ORP1A, AT5G16567, AT4G29030, IQD5, AT2G25460, HIR2,
AT3G04700, BLH8, ABCG3, MDAR6, AT3G61898, AT2G34140, AT3G62960, ZML1, AT1G49050, AT3G33528, SOS3, BZO2H1, AT4G26880, MIR396b, AT5G48680, AT1G20135, AT1G26798, AT4G18340, Phox1, AT5G56070, SPA4, AT1G72570, AT2G36550, AT4G29050, ASE1,
MIR402, AT3G51750, AT1G02380, MNS1, AT5G49334, AT5G45740, AT2G31018, SPPL3, AT3G15440, AT3G27027, RLP46, AT2G23520, AT3G54740, AT5G38160, GulLO1, AT-HSFB2B, AT5G66500, AT5G20860, AT1G70985, AT5G01720, AT5G24316, WRKY17, AT3G09360, AT5G47060, SPX2,
AGL28, AT2G26730, AT1G74055, AT5G56890, AT3G52748, AT1G59910, TUBG1, AT1G80870, AT5G59770, SEOR1, AT5G24180, BAK1, AT4G40040, AT2G18920, PSK5, LPAT4, GAMT2, AT1G23450, AT3G27420, AT3G46730, AT3G07568, ABCG42, AT1G33050, GN, AT3G45160,
AT1G66070, AT3G13404, AT5G53570, APRL6, AT5G47050, AT4G28940, ARF10, QUL2, SPP, AT5G48605, HRS1, AT3G16010, AT3G07820, AT3G09050, AT2G04170, BZO2H3, AT3G59980, AT5G14120, AT2G11620, AT1G22110, AT2G41330, DMP7, PHO1, CYP708A2, RHM3,
NUB, WRKY28, GDU6, iqd32, AT3G13930, ARABIDILLO-2, ROT4, AT5G08350, SPL4, MOT1, DPA, AT1G12760, AT2G28780, HSFA6B, AT5G57640, Fes1A, RTFL20, AT3G28610, AT3G58200, AT5G15030, CPK28, LPP2, AT5G54145, AT2G14070, AT5G14590,
ABCI7, AT4G10260, FPS1, AT2G27090, AT1G31250, VIK, AT5G16880, ASP1, MOL1, CSLD6, PP2-B10, RUG1, AT1G49230, ENODL12, AT4G02005, ERD2, AT5G41180, AT4G22285, AT5G26912, AT3G49060, CDC25, AT1G24030, AT5G63710, ACAT2, AT5G16590,
MAP70-5, AT5G64150, AT5G16410, AT5G18420, ABCA1, CAT2, AT1G72880, AT2G35680, AT1G33170, LBD7, AT2G35260, AT3G49350, AT1G54385, AT3G03790, AT3G49650, AT3G59570, WOX8, AT5G05220, AT3G10190, SARD1, AT3G28870, AT3G61763, AT3G60850, AT4G38810, AT1G07030,
AT3G12915, FD, AT5G19420, AT-P4H-1, MES11, AT3G24700, AT1G76892, HCF243, AT2G04675, AT4G17760, AT4G14200, SUVH1, AT1G65070, AT5G50801, AT1G55800, AT1G49210, AT2G23142, AT1G70944, CAT4, AT3G13000, AT4G16610, CRR28, AT1G17640, AT5G48240, AT2G16050,
AT4G21065, AT5G62080, AT2G34380, iqd2, AT2G46220, LKP2, AT5G49350, AT1G21835, AT1G55525, BPC3, BRI1, AT3G51320, AT3G47380, AT2G32210, CPL5, AT5G35450, AT5G57710, AT5G23170, AT3G22970, BTI2, SMO1-2, AT5G27220, ABO3, AT3G46600, PAO2,
AT3G19370, PHB7, AT4G34220, PUP6, AT2G25920, RHL1, HB53, AT1G68970, AT4G10390, AT4G33160, AT5G65250, AT4G25980, FIP1[V], SAR1, AT2G45540, XTH8, AT1G27250, AT1G18382, AT2G30740, AT1G57780, AT2G26800, EPF1, AT1G59550, AT1G08165, ATL9,
AT4G02410, MEE14, RSH2, AT5G03830, EXPB4, AT3G16565, MIR166c, AT1G13830, AT3G07500, CML30, NAC024, AT2G22930, AT5G52070, AT3G29034, MIR395b, AT5G12280, SAM-2, AT2G22145, AT5G26220, AT3G02300, AT5G41765, AT5G48630, ALDH12A1, ZFP1, AT2G37530,
CHX25, AT4G36470, MEE22, AT2G14160, EIN4, RR2, AT1G16635, EXO, NAC057, AT3G02400, AT3G53065, AT4G04340, SNOR95, AT1G73510, BZIP53, AT3G29255, AT2G25320, AT1G19600, AT4G15660, AT2G28330, AT2G16660, AT4G00890, AT4G20930, AT1G06590, MPPalpha,
AT5G46420, AT1G01490, TRM12, AT1G16630, BGLU28, GTE7, AT4G01600, PEX3-1, BRCC36A, BGAL4, AT1G27135, AT4G13720, MIR2111b, AT3G15420, AT4G26620, AT3G05858, AT4G00270, AT3G57965, MIR398b, AT5G52730, AT4G24290, AT4G32105, AT4G35070, ZAT11, AT5G57210,
AT1G80040, AT1G08160, AT5G47920, AT5G37740, CA2, ELO3, AT4G28330, AT4G31360, AT2G36520, AT1G77885, MSL6, AT3G48980, PAPS3, AT1G32460, MAP65-9, MPL1, UMAMIT9, AT4G38080, TRM31, ABCG21, AT3G23160, AT1G26270, AT4G30090, VDD, AT5G54240,
PHV, AT5G36260, PHT4;2, SWEET9, AT1G19530, PRS2, AT4G23350, AT5G58610, AT3G17190, UGP2, PUM4, AT2G39850, AT2G15730, AT2G24230, PDLP3, AT1G27200, PBP1, NP3, AT4G13960, AT1G73180, AT3G12470, FP6, AT3G05050, AT5G10350, AT3G29431,
RTFL10, AT4G25835, ERD4, TGA7, DBP1, STM, MLO12, AT1G14990, AT2G36571, AT2G35310, AT4G35370, AT2G29810, AT3G25610, AT1G68070, AT5G53140, AT1G23130, GATA26, AT2G43240, AT4G21880, AT5G17500, AT5G17070, ZW18, AT2G01220, SSI2, AT2G28870,
AT5G24390, PLA-I{beta]2, AT2G30220, AGL67, EMB3113, AT4G00905, AT3G07810, IBR3, AT1G70630, GRF2, AT5G13310, AT4G27810, LUG, AT5G47170, AT3G17365, ANAC087, AT2G16990, AT4G32785, ASHH1, AT5G16720, AT2G24617, SAP130a, CAND1, PEX11C, AT3G57000,
AT4G09500, AT5G02480, CYCD3;3, AT1G67330, AT4G26280, AT5G01380, G1, AT1G77560, AT2G32760, TIP1, AT4G09965, AT5G05985, AT5G22810, AT4G26701, IMPA-5, LCR26, AT5G66815, AT2G30942, AT5G67090, ABCE1, AT4G03120, MYB119, AT1G09550, AT1G13607, VPS28-2,
SULTR4;1, AT1G30550, AT5G56530, ECA4, AT3G08030, DRT112, ALMT9, AT5G55530, FLA5, AT5G39865, AT1G14688, AT1G07476, AT1G09880, LSM2, AT3G56600, AT3G16180, AT5G06043, AT1G18990, AT1G28710, DMP1, AT4G31100, AT3G17750, AP4.3A, CYP72A7, ABIL2,
AT5G25840, AT4G39720, AT1G79420, AT3G45248, AT1G23074, ATHB-15, FAS1, CRF1, AT4G02180, AT3G05910, AT3G20260, AT5G61330, AT3G56760, TRM15, AT5G22180, AT1G17340, AT1G64180, AT3G01325, PPX2, AT1G77145, MPK16, AT1G53120, AT2G34670, AT1G52320, AT1G06500,
SRF1, AT1G42980, AT4G15690, SAE2, HLECRK, GSTT2, AT5G50450, AT1G11380, APRL7, AT4G37710, AT2G29250, AT1G69420, VSR6, AT5G62576, AT1G29530, GMI1, AT3G63240, AT4G17998, RR18, AT3G25200, AT1G22882, AT1G68160, AT5G59210, NAC064, MKK3,
AT4G26470, AT5G47900, AT2G22070, OFP2, AT3G47120, AT3G13500, AT1G48953, AT3G48208, CYP98A9, AT5G56790, AT3G47347, MIR397a, AT1G43690, AT3G05327, AT3G17800, AT5G67120, AT1G07135, OFP16, AT3G29140, AT5G59660, LACS9, AT3G20930, AT4G15270, AT1G13200, AGP31,
BAT5, AT5G08680, AT5G01430, AT1G29965, 3xHMG-box1, HLS1, AT5G48490, KUP6, AT5G03640, AT5G44910, LPPbeta, AT5G37130, AT1G73130, AT1G06137, AT3G24517, AT2G31050, AT1G16930, NAC052, SETH3, AT4G16451, CLPP3, MSH1, HVA22H, AT5G18407, AOX1C,
AT3G18580, GLR3.6, DGK7, AT2G30960, AT5G17960, LBD10, AT1G60890, PRS, AT1G77122, AT3G15450, KNU, AT1G29950, GSH1, PDE340, GPK1, AT5G41380, VLN2, AT1G30050, MIR162a, ARI8, NAT7, AT4G24110, AT4G03420, AT1G02320, ETT,
AT1G62840, HB-7, AT2G34950, TPS2, TIC21, AT2G45590, AT4G32360, WPP1, AT3G53850, CYSD1, AT5G22600, NGA4, EXO70F1, AT5G19700, GLR1.3, CNGC3, AT3G52740, AT1G27070, AT1G69610, AT1G05730, IREG1, AT4G26910, AT1G80360, NF-YA3, AT5G51800,
CLE45, FLC, AT1G71680, AT3G62930, AT5G38000, ATPMEPCRD, AT3G50845, AT2G27130, SPIK, C/VIF1, AT5G11780, AT3G06019, AT1G26320, AT3G42160, BHLH101, CYP71B8, AT4G10650, EMB1290, PGR7, AT5G07360, AT4G11170, AT3G05975, AT3G51150, AT5G51110, AT2G38995,
AT1G11185, AT1G56418, Tic20-V, CSTF77, AT2G21640, scpl3, ESL1, AT4G32780, AT5G38570, AT3G25090, AT2G18193, AT2G43760, CYP705A25, AT3G24610, AT4G14226, AT3G51057, AT5G24760, FEY, OXS2, ECT1, YUC3, AT5G01170, AT1G05140, SCO3, AT5G56520,
AT4G40000, AT1G09980, AT4G29654, AT1G30600, HISN6B, AT1G15772, AtSPO22, AT5G27140, AT5G09800, MUR4, APRR8, AT3G54270, AT5G42504, AT5G51880, AT5G55856, AT5G61890, LOL2, AT4G20040, CDF1, AT3G46890, AT2G15170, FMA, AT5G67630, AT3G03341, AT5G46850,
AT5G38790, TPR10, AT3G01660, CAM8, AT5G22690, PGP1, CYCA1;2, CYP711A1, CYCB1;4, MIR393b, RABA1i, RPS28, MYB115, AT5G53740, AT3G53590, GDPD3, AT1G28570, AT5G57330, SS3, CALS1, NCED3, AT4G32340, AT3G43900, TIC110, AT5G66050,
AT5G10625, AT4G39700, AT4G31408, AT4G02860, MBD13, HMGS, AT3G24040, AT3G57720, AT4G34272, TGA3, AT1G64235, AT5G48465, MIR822, CLT3, IDH-IV, AGL6, AT2G01580, AT5G16520, AAC1, AT3G26561, AT5G18065, AT3G02500, AT3G49725, FAF1, AT3G28958,
AT1G70400, PROPEP3, AT3G44760, AT1G12320, DPMS3, XIF, DCP1, AT3G19360, AT4G19570, AT4G21950, AT5G20940, PUP2, WIP3, AT3G15530, FBS4, AT4G01575, SK 11, AT3G49220, PCS1, AGL23, AT2G24810, AT2G14270, AT1G78450, BEE2, UPB1,
AT4G29035, CHIL, PRMT6, AT4G02630, AT5G49280, ZIGA4, FWA, AT3G44150, AT5G12420, AT5G41720, AT3G07450, AT5G42660, AT3G27390, MYB80, ATBETAFRUCT4, AT1G61240, AT3G54080, AT3G47160, AT4G01455, AT5G42655, AT4G09070, AT1G69660, IPT1, PARP1, ATTPPA,
AT1G52140, PECT1, ARF19, AT4G26483, LAG13, ANNAT2, AT4G39470, AT2G25590, PFD6, CYP86B1, AT1G77060, NAC101, AT1G26380, CP5, AT4G24930, AAE17, AT4G16447, AT1G61920, hemb2, AT2G18370, AT3G17890, AT1G58420, AT1G66610, AT3G15430, MEE55,
HB20, CYP96A9, AT5G63063, AT1G71140, AT4G29950, AT3G26430, AT4G06490, RFL1, AT1G72590, AT4G39190, AT4G09940, AT4G22110, AT4G01985, AT4G17100, AT4G22212, ROC1, LGO, AT2G42100, PUX3, AT3G54570, AT1G32172, HAT1, AT1G07760, AT5G24155, AT1G24330,
PAP17, AT3G56080, DELTA-OAT, AT3G05450, GATA15, AT3G57450, AT5G58370, AT3G14475, AT4G36590, VAG2, SGP1, PPR596, MEE21, EMB2296, AT1G26680, AT5G24620, AT3G18700, AT1G64700, AT4G15720, RAC10, AT2G35820, AT1G72600, DOT5, COR27, AT1G77290,
AT3G44240, AT3G09505, NP1, AT1G58070, AT5G05120, AT2G43110, AT4G38050, AT2G34290, CYP71A13, AT1G21400, AT3G09160, AT4G00940, AT1G28500, AT1G03280, OPT5, AT1G67325, UGT85A1, RAD4, AT4G00130, MGD1, AT4G16024, CYP38, emb2204, AT3G21770, AT1G34575,
DEG16, RHD6, AT5G17570, AT1G17230, HVA22D, AT5G66490, AT5G15820, PRP4, AT5G06540, AT5G59490, IQD29, PRR9, BTS, AT1G69818, AT4G04972, AT3G44070, AT1G36240, CRR2, AT4G39040, AT5G47430, AT3G29797, AT5G66817, VIP4, AT5G03330, AT4G28780,
AT2G20625, AT1G13310, AT5G05790, AT5G26630, AT5G43450, AT5G40540, LSU4, LSH2, AT2G30710, ACS11, LCR36, AT1G09812, AT1G74410, WNK9, AT2G23790, AT1G80220, SWEET7, EC1.2, AT1G70030, AT4G18690, AT1G69250, AT1G54740, AT5G44060, AT1G60230, AT1G21010,
PTAC18, TRN1, AT2G47390, CMPG2, AT5G04310, FAB1D, AT2G46060, AT2G37440, AT4G14330, AT1G05920, AT5G43680, LCR62, LPP4, NIK3, AT5G05965, AT5G41685, RALFL26, bZIP7, AT2G37100, AT4G12735, MEE11, BKI1, SHR, CNGC5, DRB4,
AT1G10490, AT3G62460, AT3G57460, AT1G62880, AT1G73770, TET6, AT4G28690, SUVR2, AT2G27500, GATA23, AT1G47278, AT5G26090, AGO5, CPUORF7, AT5G26330, AT4G29620, AT2G28270, AT2G24870, CDF2, WRKY32, CYP76C3, AT4G39110, ACYB-2, AT5G41770, AT2G44670,
HCF106, AT1G07690, CNGC19, AT1G15670, AT1G22490, AT5G09463, AT4G18590, AT1G50080, AT3G57370, GATA19, PRL1, AT5G14890, AT3G50040, CLPB3, AT2G45161, YKT61, SGR9, AT2G40530, AT2G17442, AT2G16530, AT4G32290, AT4G08949, ACX5, TPS7, AT5G65660,
AT1G19000, AT5G53790, GSTL3, CSY2, IDD11, AT3G58590, VPS35C, AT5G61680, GAD4, AT3G46880, MLP423, AT2G40820, AT5G51590, AT2G33280, AT4G17486, PEPC1, AT1G32415, MYB1, LCR41, AT3G50180, SK3, AT2G05914, AT5G21090, TES, AT3G20920,
AT3G22072, AT1G12080, AT5G51490, MYC4, SURF1, CSLD2, AT1G67050, TPR16, AT5G42570, PTL, AT2G37435, GRP23, AT1G14010, AT5G48460, APS1, AT3G23200, AT5G47160, AT1G27330, PATL2, AT2G42975, AT1G75260, AT1G28740, FZL, UGT76B1, AT3G17380,
AT5G26060, AT4G01290, AT4G17565, AT4G37100, AT5G65687, AT3G07320, KIN10, SmD3, MES7, BBX29, AT1G28080, AT4G17240, OBP3, AT3G23190, NAS4, AT5G09460, ATSPS4F, CHX21, AT2G29790, AT1G52930, AT1G19330, PDX2, AT5G28052, AT3G20270, IDL1,
KNAT5, GHR1, AT1G48610, AT1G62170, AT1G07120, AT5G39250, LSM6A, MYA1, AT2G03350, AT5G53486, PDIL1-5, AT2G17320, AT2G04370, DWF1, AT5G55790, WOX4, RLP1, AT1G80450, AT1G71470, KCS18, AT4G23432, AT3G43610, AT4G30670, AT1G75295, NUDT3,
AT1G65160, scpl20, HB30, EDR2, AT5G61470, FED A, AT1G73120, BPA1, AT2G19146, AT1G65830, AT4G27590, CEL2, AT2G45434, AT5G58340, AT3G04480, AT5G47550, AT1G20910, AT3G61820, AT4G31620, AT5G57500, PSY1R, AT3G11930, DJ1D, AT5G48060, RALF23,
AT5G55580, AT4G20150, AT1G22890, AT2G15325, AT4G33130, AT1G24000, AT3G25597, ATAUX2-11, AT1G30060, AT1G70500, MCM5, TRM7, AT2G35360, AT5G62910, AT1G14205, TBL11, AT3G44220, AT1G49470, AT2G28150, ZCF61, AT1G43171, AT3G03350, AT3G33530, BET10, AT5G39880,
AGL98, AT1G19340, PAP2, AT2G37780, SCRL26, SEU, DOF2, AT3G54150, AT5G47635, CYP81D4, AT4G10480, AT2G41640, AT3G54625, TAG1, AT2G03180, AT1G10020, MGL, AT2G47790, AT1G03440, AT1G36730, AT4G09040, AT1G12180, AT4G39900, AT3G17410, AT5G50090,
RVE1, AT1G61400, EDA32, AT3G21080, AGL66, AT4G39830, AT5G10150, AT1G13930, ACR8, AT1G67650, AT5G61120, AT3G61770, ZIP7, AT3G15359, AT3G50860, AT1G16500, AT5G67140, HB25, AT3G54200, ACT9, AT4G02160, ECIP1, bZIP52, AT5G58784, AT3G12210,
AT3G45252, AT3G14780, AT1G58400, AT4G14415, AT3G22510, AT3G45200, FLS6, scpl35, AT4G05060, AT2G22795, AT2G41410, AT5G25040, AT3G12760, SPC98, AUG3, AT3G13898, AT2G05510, AT1G76270, AT2G48030, AT2G36580, CWINV2, AT5G42280, AT2G22160, AT4G35165, AT1G12810,
TGA9, AT1G60640, AT1G30820, AT2G47630, UBP1A, FTSH6, AT3G19540, AT1G03210, AAC2, AT5G61370, AT5G35950, AT1G15330, HEMG2, AT4G18975, AT1G15730, AT1G24480, MIR166f, NADP-ME3, CYP88A3, NG1, HAP6, AT2G44120, LrgB, ABCB28, AT2G43120,
MAPKKK14, AT4G30770, AT3G23605, CID7, AT3G13594, AT4G02660, AT5G22791, scpl14, AT5G63640, KT1, RABA2b, AT5G39850, NodGS, KCS9, AT5G07820, AT2G21130, AT3G17350, AT1G10657, AT5G17850, AT1G54700, AT5G02760, AT2G16594, AT5G01542, CHX24, AT1G17150,
AT3G21390, CYP94B1, AGP26, AT2G38090, AT5G18840, AT2G37220, DGK3, AT2G19710, AT3G51270, PCR11, AT1G02620, CIPK23, AT5G65000, AT4G22730, UNE1, AT5G22550, AT1G57540, AT2G16018, IREG2, IDH-III, AT2G01480, AT1G48190, TRB2, CSLG2, AT5G28520,
AMT2, AT4G00305, AT2G13630, AT1G09310, AT3G51230, scpl23, CNGC8, AT2G39860, BAM1, AT1G71690, CLE18, PAP25, AT1G65720, SKU5, AT4G16650, AVA-P2, NFU1, AT4G04650, PNP-A, AT1G20735, AT3G55940, GPX4, CGLD27, AT3G48180, EDF3,
AT1G02074, AT3G03700, CKS, BGLU2, AT3G28220, AT4G34730, AT1G52300, AT4G15061, AT3G58440, AT1G28750, MYB118, AT2G24800, AT1G04501, AT5G07940, AT1G24620, SHP2, AT1G62310, AT3G09010, AT3G59926, AT1G50930, HSP70, AGL65, AT3G28695, AT4G38670, AT4G19200,
AT1G49170, AT1G33475, AT2G47710, AT5G46500, NCBP, AT5G40620, SUVH9, AT3G28250, AT5G38200, AT2G30320, AT2G07170, IRT3, AT3G28580, NOXY38, MBD11, AT3G62422, AT5G26620, AT4G24300, AT4G04614, AT5G08200, LAS, AT5G11850, MYBL2, DUR3, SR34b,
AT4G09660, UBC6, AT2G20613, AT1G71015, PAPP2C, AT5G14970, GPAT9, CDKB2;2, AT5G42203, AT5G42360, AT4G19050, AT1G78520, XYP2, AT3G28155, MP, AT4G13370, AT5G59000, AT1G50590, AT5G14150, AT1G57777, ARD3, TTR1, AT5G51560, TED4, AT5G49610,
MPK1, AT2G46787, ARF13, emb2171, AT3G57200, AT3G04040, AT2G25480, ERF53, ULT2, WRKY50, ITN1, AT5G64780, GAI, WIH2, AT3G15380, AT4G20300, CK1, AT4G08039, BAN, Hrd1B, AT3G47050, AT1G66460, AT2G44800, NAC088, AT3G47150,
CYP86A2, DWF4, GBF6, AT5G40700, AT1G32470, IRE1A, 4CL8, UBC29, NAC044, TBL36, AT1G31940, MEE59, CLE41, DML1, AT4G04730, AT2G01970, AT5G25360, AT2G34340, UCN, AT5G22210, PKT3, AT5G12460, AO, AT2G46460, AT1G29810,
CXE5, AT2G29065, ANX1, SCRL14, AT4G11845, AT1G48220, AT2G17140, AT4G13266, AT5G44565, AT1G20970, ADK2, STP4, AT1G26850, AT2G03570, CNGC1, UNE6, AT3G44955, ERF8, RAD23D, GLYI8, AT3G07290, AT5G16010, HMG, AT1G22230, AT5G26080,
AT2G42670, ATMRK1, AT4G22960, AT4G08460, AT1G18070, AT3G10915, AT5G19190, AT3G13660, AT1G09510, IDD2, AT3G32180, AT5G22788, NET1D, AT3G18050, AT2G18876, AILP1, AT3G50650, AT3G06760, AT4G28770, AT1G73066, AT5G03440, AT2G29910, AT5G66440, RHS8, AT5G07580,
AT4G30490, TRM10, SPX4, AT3G16970, PAP20, MFP2, CRLK2, AT5G35540, CKA3, AT2G22482, WRKY21, AT1G10455, ERD15, AT5G49410, LDOX, AT1G18773, AT3G08640, AT5G08480, NRPD1A, AT1G49560, RCI2A, AT4G21970, AT1G06050, AT3G01810, emb1692,
MSP2, GA2OX4, ABCC3, AT3G25120, ARD1, AT2G14690, AT3G61790, ORC4, OMT1, AT5G60150, AT4G16355, AT3G56408, GT13, DRH1, AT2G34590, AT3G59340, TPST, AT5G60966, AT5G63520, WRKY70, AT1G16430, AT3G26470, LOG4, AT3G45851, AT1G75800,
NAC032, AT5G46874, AT5G56369, AIL7, AT3G05600, AT1G15640, ISU1, AT3G13430, LRS1, AT2G01023, PRXCA, MRD1, AT5G41440, SVL4, AT5G15725, AT1G36942, AT1G63580, NF-YA2, AT2G25690, RIP4, AT2G46910, AT5G24710, AT2G01210, EXPA14, AT1G77660,
GT72B1, AT5G49900, RTFL17, AT1G01830, emb1967, AT1G71695, AT4G25160, UMAMIT4, AT1G04280, AGD1, AT1G18210, ATG8E, AT2G23321, GID1B, AT4G10130, AT2G37362, AT3G47560, AT5G07970, AT1G61165, AT2G14878, AT5G67488, AT4G13690, HA9, GSTU4, MYB104,
PUM10, AT3G48840, AT2G19802, AT4G14380, ATL4, BZIP25, LNG1, MIR159b, AT3G02220, AT5G50860, SOB5, POL, AT4G02690, AT1G58602, KNAT4, NIK2, AT2G40720, E12A11, AT1G65870, AT4G11950, AT3G57210, UMAMIT24, AT4G36580, AT2G18530, AT4G38781,
NUDT17, AT1G67350, ACI1, AT4G31020, AT3G49150, AT5G01980, AT3G58730, AT2G28220, MGH3, YSL1, XYLT, AT5G38260, PID2, AT3G51950, AT3G25233, AT1G47495, CPK5, AT1G80620, AT1G55590, AT1G49032, AT5G13770, CLPS5, PUX4, AT1G24090, AT4G35120,
MS1, RABA4C, ABIL3, ARF3, AT1G77250, AT4G20790, AT5G63260, AT5G43960, LSH1, NDPK3, AT4G10550, TBL26, EXPB6, AT5G18500, MLP328, RSZ22, AT4G02480, EDA1, AT3G02290, AT5G04020, AT4G28150, BSL1, AT1G47680, PLDALPHA3, AT5G40470,
AT4G21450, AT5G28400, SK13, AT1G76620, AT3G49115, XGD1, AT5G10278, NF-YC6, ATG18H, PRA1.B6, SMAP2, AT3G21360, AT2G44700, AT5G02740, AT5G57130, PRK4, AT4G39235, BIK1, CLE14, AT1G43910, PRK1, AT2G38510, AT5G15660, AMT1;2, HMG2,
AT3G11680, TLP9, AT1G28950, bZIP19, HDG4, AZG2, AT4G04460, AT3G55960, AT5G65300, AT4G31280, UGT75B1, AT5G23665, AT2G32710, ABCB24, CB5LP, ALIS1, AT1G02290, AT4G02030, AT4G21910, AT3G45910, AT5G50060, AT3G43430, EIN3, AT1G55650, YUC2,
AT1G66080, AT3G44830, GAE4, AT3G59740, HAP8, POLD4, AT2G19440, MYB99, AT5G57123, AT5G26050, AT3G50925, AT1G47330, AT1G65032, AT4G01593, AT3G57500, SVL3, AT3G57490, iqd33, AT3G21650, AT3G25727, SP1L3, AT5G24580, AT3G21410, AT3G46500, AT3G63445,
EDA21, AT2G33970, ENODL9, AT4G08450, SDH4, MIR831, AT1G64050, AT3G59440, AT1G52565, AT5G22090, PYL4, MIR404, AT1G60670, AT1G33100, AT1G54790, AT4G18920, PELPK2, PPC2, LCR48, AT3G01350, CYP706A4, SR1, CYP71B12, QS, AT2G27740,
UBQ10, AT4G35263, AT4G13360, MDHAR, AT3G03828, MYB11, AT1G77800, TLP3, AT2G36500, AT2G38830, ERD6, AT1G63960, PLDDELTA, AT4G39753, AT5G08090, AT1G29560, AT3G20885, AT5G49320, AT5G03460, OTP43, MMZ1, AT4G15640, AT3G48880, AT1G56080, ICK3,
AT1G44674, AT3G29830, SDP1-LIKE, SFH3, FLA17, AT1G26790, AT4G14746, AT2G01913, AT4G16720, AT1G74580, THA1, HXK3, ATK3, AT3G61310, AT2G30090, MYB61, RPK2, AT5G14030, AT2G26160, AT1G77160, CLPB2, CYP76C5, AT1G55460, iqd15, AT5G12190,
AT1G20680, AT5G25590, GLB1, AT4G00234, chx28, AT4G18940, AT3G19230, AT3G28040, AT5G08660, AT5G53260, AT1G77405, AT4G21700, AT2G06500, PGR5-LIKE A, AT3G57640, APT1, COB, BON2, ASG5, CBSX6, AT3G26040, GLIP7, GLOX1, AT5G63020, LPPepsilon2,
AT2G41550, ML1, AT3G55080, AT2G05420, AT4G14190, AT3G02770, AGL13, AT5G02940, AT5G53144, CBF4, AT5G64710, AT5G12900, STP14, AT3G56085, AT2G44310, MC1, AT1G70110, SKP2B, AT4G24170, AT5G08230, VPS28-1, AT5G06480, AT3G51130, EBS, AT1G76450,
AT4G16680, AT5G18650, BG1, UGT73B3, AT5G49500, AT4G16000, AT1G66020, EMB3011, AT3G05936, AT5G43540, BZO1, CPK13, FZR2, AT4G09130, PIS2, AT1G04990, AT1G11030, AT1G13485, SDS, AT1G77810, FRA3, AT4G32330, AT2G40233, AT1G04290, AT3G27230,
EMB2369, AT1G12423, UMAMIT17, AT3G08620, MIR867, SUMO2, ALDH10A8, AT1G26290, SAC51, RCAR3, AT1G23530, DDF1, FLS2, AT5G61445, MEE65, AT2G30550, AT2G35733, TRM21, AT2G44130, AT1G51405, AT1G74545, AT1G14630, IQD24, CIPK20, CYP715A1,
AT3G54550, AT5G40100, AT3G27350, AT4G04180, TOM20-4, ABCG25, AT1G80940, AT2G34890, AT3G28530, AT4G32000, AT1G04890, MIR166g, AT4G11320, ATHSP22.0, AT5G59500, AT3G16350, AT4G19925, AT5G48385, AT2G40390, NIP2;1, ATHB13, AT5G42140, AT5G60142, ACD32.1, ABCI16,
AT2G04380, AT3G32040, EMB2794, AT2G41950, AT1G77750, AT2G20450, BCAT7, AAS, AT3G25750, AT5G49100, AT5G07980, AT1G28930, AT4G30830, AT5G52010, AT5G46871, AGC1.7, AAE18, AT4G04320, SP1L2, AT1G24130, AT3G16800, SPHK2, AT1G21500, AT3G28243, AT1G54410,
AGP2, AT1G33110, AT2G16881, AT4G15460, AT4G37240, AT1G62780, AT1G56242, CNGC15, SPDS1, MNS2, AT2G32885, MYB0, MEF3, AT5G03890, AT5G44582, FAD2, AT3G06840, MIR169n, MTHFR2, AT5G43390, GLIP3, AT1G47765, AT1G10050, AT5G42690, DWA2,
GLU2, AT5G43401, JP630, PCR1, CYP76C6, Tic22-III, AT1G33607, CAT9, AT4G12150, AT4G26410, WAK4, AT3G50380, GALS1, AT5G43240, AT5G26800, AT1G30470, AT3G19440, EDE1, AT1G44120, FTSZ2-1, AT1G28510, STN1, AT4G11570, AT4G39230, MTO2,
AT3G05620, ESP, AT3G05100, AT5G47540, AT3G02360, AT4G13180, AT1G68220, LCBK1, AT5G55507, RTFL2, GAE5, NFU4, HD2C, AT5G43460, AT5G41500, AT1G63820, AT3G13680, PPAN, AT4G30330, AT2G19210, AT3G49930, RKL1, VCS, AT4G09170, AT2G20100,
ZPR1, AT2G44220, CRK10, AT1G07128, AT3G07510, AT1G56660, AT2G17110, ROXY1, AT4G14165, UGT71C3, APK3, AT4G21930, AT5G20885, AT1G53290, GSL04, emb2726, AT1G50060, CPT, AT2G31490, PYL13, AT4G38825, MMT, CR4, HOL1, ADT2,
AT5G01300, FH6, TRM11, AT4G36550, ATA1, UNE12, WOL, AT1G55615, AT1G09500, AT5G45910, AT3G14480, AT3G13403, DPBF2, APC8, NAK, mSFC1, AT1G22010, MAC3A, AT2G03470, AT2G01422, SDT, AT4G31695, MIR394b, AT5G42860, AT3G01960,
AT1G73890, AT1G71020, AT5G43020, AT4G15242, AT4G32860, EXPA9, AT5G67340, AT4G28650, AT3G55240, CCH, IDH-VI, EXO70H5, AT3G46240, AT2G31345, AT1G48540, AT5G35970, AT1G15450, AT1G06340, DEL2, WIP1, APEM9, CW9, AT5G20600, OWL1, AT5G16285,
AT4G28410, AT3G07090, AT5G20045, LUH, AT5G39480, AT4G38250, AT1G32090, AT1G61620, AT1G51730, AT5G23390, AT4G24420, AT3G66652, FUT8, AT1G13040, AT2G25780, RGA1, GER3, AT5G43535, MYB7, AT3G13525, CLC-C, AT5G64190, RHA2B, AT4G19060, AT1G26235,
AT1G25360, SR, AT1G53360, NRPB6A, FIP1, LYM1, AT3G27325, DFD, SWEET1, AT4G31140, AT1G09300, YSL8, AT1G06900, AT1G15350, AT2G21220, ENODL18, AT5G49040, AT2G41905, AT1G55200, AT5G60730, AT2G39300, UMAMIT23, AT4G08170, PP2-A1, RHS17,
Hsp81.4, AT4G23610, AT3G13310, UGT78D3, MYA2, TOC132, AT2G48020, AT3G57590, AT1G58090, AT5G62960, TMKL1, AT5G37840, AT2G12905, POLGAMMA2, AT3G01326, AT1G30016, ZIP2, SWEET4, AT4G11270, PAL3, AT2G25070, AT2G31710, AT2G34310, AT2G26390, AT5G29054,
AT5G09850, AT3G27570, AT5G17160, PUM11, AT1G11925, TMN6, NAP, BGAL9, AT2G44000, DUF8, AT5G38250, AT1G62070, AT1G61180, RAC3, AT2G26860, AT4G09970, ERF13, MIR169e, AT2G35540, AT4G26950, AT3G06142, AT1G52315, AT1G06610, AT3G57220, AT4G33740,
B ALPHA, AT1G70270, AT2G24696, AT4G21240, APY1, TIM, MTO1, BGLU10, AT3G28760, AT4G08035, JMJ18, NdhN, AT4G18850, ABA4, CUL4, AT2G41980, AT3G45390, AT3G58800, AT3G16070, AT1G01305, AT1G09580, AT1G07680, AT2G19010, AT3G53690, CCMH,
DXR, LHCA4, AT3G54120, AT4G24310, AT5G26100, AT1G05577, RABA2c, AT5G49800, BETA-OHASE 1, AT5G14710, AT3G41761, AT3G47910, AT5G05310, AT5G65650, AT1G43005, SNF4, AT1G73875, AT2G27140, TCP9, AT1G08315, AT4G22505, AT3G42830, TCTP, AT3G22080, LSH7,
AT2G32850, MYB3, ABCB9, AT1G66900, AT1G49200, MPK17, AT2G01275, AT5G18040, MTM1, RK2, AT1G75050, AT5G41060, AT1G58060, PAP1, RPS6, AT3G46110, TOC75-IV, AT4G32620, GLIP5, ASA1, AT2G46320, AT1G60060, AT4G29960, AT1G06840, AT5G14850,
UAP56a, MIR776, CML38, SUT4, HB2, AT3G58880, MYC2, EDL3, PME1, ECT2, AT4G34540, AT3G02700, AT5G18245, AT3G21470, HB24, AT1G14180, PAL4, AT1G70340, AT2G24545, LCR23, UBA1, AT1G29290, AT3G28770, AT3G25795, AT2G26695,
AT3G60520, AT4G19095, AT1G22830, AT2G34655, AT2G38250, CCP2, AT5G24230, GLR2.4, AT1G76460, AT1G10810, AT5G47190, AT3G21215, AT5G64030, AT1G03746, AT3G06340, AT1G78882, FTIP1, AT3G06330, AT5G42720, AT2G20597, AT5G18130, AT4G18425, AT3G22770, NRT1.9, XTH28,
PLC1, TBL35, GLR2.9, XBAT34, TRP1, AT5G24240, AT2G11462, AT1G33250, MYB33, ZAC, AT3G50710, AT4G19220, AT4G35820, GSTF11, AT3G29050, AT2G42860, WNK2, AT3G18940, AT2G18630, XTH11, GLR2.7, PRF1, CUL2, AT3G23680, AT2G40630,
AT4G19440, AT4G32030, AT3G49307, AT1G50380, AT4G11680, MAX2, BARS1, AT3G15740, POK, AT1G05520, AT5G23480, DMT2, CLE19, ALB3, AT2G47150, AT4G04980, SWEET3, SLAH1, AT1G19970, SNRK2.10, ATARD2, AT5G40270, AT5G51270, PG1, AT1G26450,
AT3G58380, EXT12, AT5G43140, ARA4, AT1G79980, AT3G59660, EMB1030, AT1G69790, AT1G19450, SKS6, PP2-A2, AT1G51340, BGLU47, AT5G52965, AT1G11175, AT4G01460, AT2G47960, AT1G36230, AT1G05740, AT4G00200, AT3G11760, AT4G27980, AT1G54775, AT3G46990, AT5G18980,
AT3G15351, AT4G25580, DNF, AT5G42146, IP5PI, NCRK, AT2G15590, ADR1, AT4G12060, UBC36, ATB' DELTA, AT1G26558, AT1G20870, APS2, AT5G41580, U2B'', UCP5, AT3G60680, AT3G47348, AT1G47578, SYP42, AT3G19030, AT5G35603, AT3G53190, AT4G04960,
AT5G39230, AT3G56810, AT5G37900, NPY2, AT3G57070, AtS40-3, AT4G22160, GT2, ENODL16, AT1G13940, AT3G06770, AT2G36410, CDPMEK, OFP5, AT5G51190, ATA27, AT5G02670, KUP10, PUB4, TPR14, ABCI14, NF-YA5, AT2G41910, LCR33, AT5G52840
